Organism: Homo sapiens
Source: Gene Ontology annotations
Aspect: biological process
Evidence codes: IBA biological aspect of ancestor; IEA electronic annotation; IGI genetic interaction; IMP mutant phenotype

Genes annotated directly (8):
- TJP1 (tight junction protein 1): involved in, IMP PMID:23885123; IBA
- RAPGEF2 (Rap guanine nucleotide exchange factor 2): involved in, IMP PMID:23885123
- TJP3 (tight junction protein 3): involved in, IBA
- CLDN1 (claudin 1): involved in, IEA
- F11R (F11 receptor): involved in, IGI with RAP2C PMID:23885123; IMP PMID:23885123; IBA
- TJP2 (tight junction protein 2): involved in, IMP PMID:23885123; IBA
- AFDN (afadin, adherens junction formation factor): involved in, IMP PMID:23885123
- RAP2C (RAP2C, member of RAS oncogene family): involved in, IGI with F11R PMID:23885123; IMP PMID:23885123

Shown not to apply (4):
- RAB1A (RAB1A, member RAS oncogene family): involved in, IMP PMID:23885123
- RAB1B (RAB1B, member RAS oncogene family): involved in, IMP PMID:23885123
- RAP2B (RAP2B, member of RAS oncogene family): involved in, IMP PMID:23885123
- RAPGEF6 (Rap guanine nucleotide exchange factor 6): involved in, IMP PMID:23885123

GO term: establishment of endothelial intestinal barrier
The establishment of a barrier between endothelial cell layers of the intestine to exert specific and selective control over the passage of water and solutes, thus allowing formation and maintenance of compartments that differ in fluid and solute composition.
Identifier: GO:0090557
Parent terms: is a establishment of endothelial barrier
